apocrine
Homo sapiens, Harmonizome dataset GeneRIF Biological Term Annotations

Set type: biological term
Association: gene-biological term associations from literature-supported statements describing functions of genes
Measurement: association by literature curation

Genes (25):
SRD5A2 APOD CALB2 HPGD MME CCND1 ESR2 PLIN2 AR MMP7 ERBB2 FOXA1 PGR ABCC11 MYC ESR1 ACSM1 MAPK8 PTEN MMP19 IGF2BP3 PIP PROM1 TBX3 CLDN4
